Organism: Homo sapiens
Source: DisGeNET, all sources
Class: Disease or Syndrome

Score 0.3 or more (4):
- SOD1 (superoxide dismutase 1)
- VIM (vimentin)
- PNPLA6 (patatin like domain 6, lysophospholipase)
- PRDX3 (peroxiredoxin 3)

Score below 0.1, mostly text-mined (5):
AR, DCTN1, KLC1, SMN1, TARDBP

Disease: Familial Motor Neuron Disease
UMLS: C0270763
